# (±)-10-Hydroxycamptothecin

Organism: Homo sapiens
Source: Probes & Drugs

Targets (6):
- MEN1 (menin 1): biochemical pActivity 4.6
- ALDH1A1 (aldehyde dehydrogenase 1 family member A1): biochemical pActivity 4.4
- IMPA1 (inositol monophosphatase 1): biochemical pActivity 4.95
- RORC (RAR related orphan receptor C): biochemical pActivity 5.38
- KDM4E (lysine demethylase 4E): biochemical pActivity 4.5
- KMT2A (lysine methyltransferase 2A): biochemical pActivity 4.6
